LGR4
Homo sapiens, Enrichr library BioPlex 2017

Set type: proteins that physically interact with the named protein or belong to its complex
Resource: http://bioplex.hms.harvard.edu/

Genes (18):
SGCA, TLR2, ITM2A, DCT, TNFRSF19, ZDHHC1, DAAM2, GPR21, ENTREP1, MANSC1, NRG1, LRRTM2, HAVCR2, RNF19B, CD79B, HEPACAM2, LRRIQ1, PDCD1
